# CPI-455

Organism: Homo sapiens
Source: Probes & Drugs

Targets (9):
- KDM2B (lysine demethylase 2B): biochemical pActivity 5.04
- KDM3B (lysine demethylase 3B): biochemical pActivity 4.82
- KDM4C (lysine demethylase 4C): biochemical pActivity 5.7
- KDM5A (lysine demethylase 5A): biochemical pActivity 8.0; cellular pActivity 5.79
- KDM5B (lysine demethylase 5B): biochemical pActivity 8.52; cellular pActivity 7.22
- KDM5C (lysine demethylase 5C): biochemical pActivity 7.85; cellular pActivity 5.52
- KDM5D (lysine demethylase 5D): biochemical pActivity 5.7
- KDM6B (lysine demethylase 6B): cellular pActivity 4.84
- PHF8 (PHD finger protein 8): biochemical pActivity 5.11
